Organism: Homo sapiens
Source: Harmonizome dataset ClinVar Gene-Phenotype Associations
Set type: phenotype
Association: gene-phenotype associations by crowd-sourced curation
Measurement: genetic association by literature curation

Genes (1):
GLUD1

Set: Hyperinsulinism-hyperammonemia syndrome
Hyperinsulinism-hyperammonemia syndrome (HIHA) is the most common form of diazoxide-sensitive diffuse hyperinsulinism (see this term), characterized by an excessive/ uncontrolled insulin secretion (inappropriate for the level of glycemia), asymptomatic hyperammonemia and recurrent episodes of profound hypoglycemia induced by fasting and protein rich meals, requiring rapid and intensive treatment to prevent neurological sequelae. (Orphanet Rare Disease Ontology, Orphanet_35878)
Link: http://www.omim.org/entry/606762
